PD248881
Homo sapiens, Probes & Drugs

Targets (10):
- ACE (angiotensin I converting enzyme): biochemical pActivity 4.31
- ATP1A2 (ATPase Na+/K+ transporting subunit alpha 2): biochemical pActivity 4.22
- ATP1B3 (ATPase Na+/K+ transporting subunit beta 3): biochemical pActivity 4.22
- ATP1B2 (ATPase Na+/K+ transporting subunit beta 2): biochemical pActivity 4.22
- ATP1A4 (ATPase Na+/K+ transporting subunit alpha 4): biochemical pActivity 4.22
- ATP1A1 (ATPase Na+/K+ transporting subunit alpha 1): biochemical pActivity 4.22
- ATP1A3 (ATPase Na+/K+ transporting subunit alpha 3): biochemical pActivity 4.22
- ATP4A (ATPase H+/K+ transporting subunit alpha): biochemical pActivity 4.22
- ATP1B1 (ATPase Na+/K+ transporting subunit beta 1): biochemical pActivity 4.22
- FXYD2 (FXYD domain containing ion transport regulator 2): biochemical pActivity 4.22
